Gene list: PMC6935105-40170 2019 206 MOESM9 ESM.xlsx-HIF1 Up VENN-697 Elements Included Exclusively In HIF1 Genes
Species: Homo sapiens
Database: Enrichr library Rummagene signatures
Study: PMC6935105
Set type: gene sets mined from supplementary tables of open-access papers
Resource: https://rummagene.com/

Labelled up (600):
TMEM248, BIN1, H4C11, RAP2A, ABHD5, PIGQ, TMEM97, H4C8, AKR7A3, SMARCA2, CENATAC, TGIF2, PPOX, FCRLB, CUL4B, MOAP1, TCF4, ARHGAP18, AHNAK, TNFRSF10B, TSKU, RNF113A, BMP1, PRPSAP1, KEL,
ITM2A, TFDP2, EZR, FYN, WDR19, TENT4A, ABCB7, TMEM185A, CTDSP2, ZNF585B, ATG14, MFSD12, ICAM5, ACADVL, ZNF585A, BBS2, MSANTD3, FAM234A, NECAB3, PPP1R21, CTSF, BBS7, NRBP2, MT2A, ANAPC16,
DENND6B, SECISBP2L, BCKDK, IRF7, VAT1, ACYP2, HOOK2, PRR5, CEMIP2, FEZ1, MBNL2, ASB13, NMRK1, MSRB2, SULT1A2, COL18A1, RABL2A, RGS2, BTG1, NME3, IGBP1, PAQR8, IFTAP, CALR, TENT5C,
FBXL20, SERINC3, WDR45B, PHYKPL, RRAGA, FNBP1, HILPDA, PEPD, PRG2, DPCD, MNS1, KDM4B, CKB, CNNM3, EFNA4, TOM1, ADM, CYB5D1, H4C13, ALDOA, HS1BP3, SPG7, TUFT1, CAST, CFLAR,
DYRK4, SKIC2, MGAT3, PELO, SERPINB6, NCALD, CFD, TNC, FGFR3, APH1B, CIRSR, PTOV1, GYPB, TFR2, IDH2, TNFSF13B, EMC9, METTL23, BLOC1S6, ZNF358, SEMA4C, GLRX, ITGB2, KIFAP3, SLC2A3,
WWP2, HNRNPUL2, VAMP2, NSF, LHX6, TMF1, CLSTN1, GALNS, NPHP4, H2AC8, TICRR, H2AJ, PSAP, FAM216A, SMAD6, FRYL, ABCA7, BBOF1, PCED1A, CCDC28A, PGAP3, ITM2C, ENPP3, TNFRSF10C, SHMT2,
ERMARD, H4C16, ATP8B2, ATF5, RINL, TRPM4, CFAP36, PARP8, ANKRD33, HEATR5B, STRADB, DDIT3, H4C9, HSPA1L, ERGIC1, LRCH2, CSRNP1, TM7SF2, RILPL1, UBA5, BTG2, SH3BP5L, CAPN12, TENT5A, MOSPD3,
ZSWIM4, MIMS1, ERCC1, MTFP1, H4C1, H4C12, KIAA1958, LETMD1, FNDC3A, HINFP, DHRS4, TNFRSF10A, BRSK1, FCGR2B, CHMP2A, PFKP, MTCP1, SULT1A3, INTS3, BAG6, FAXDC2, ATXN3, GPSM1, TUBGCP2, H2AC19,
LACTB, PLAG1, RNF213, COQ8A, NPRL2, MINDY4, SPATA7, MORN2, TNFRSF10D, DCUN1D4, AXL, PALM, RASSF1, BCL2L2, ZBTB4, ABCB9, HERPUD1, FAAP100, INF2, TLCD5, TMCO6, FCGR2A, STN1, AKR7A2, SYF2,
ATOSB, PLXNB2, TMEM245, SLC75A1, DBNDD1, PNPLA7, TRANK1, CA1, ANKFY1, GGA2, ANKRD9, RNF19A, OCEL1, PAM, DPM3, ANO8, CYB561, TMEM191C, RAB2B, TNK2, YPEL3, CNPPD1, UBR5, KDM3A, HBP1,
CD53, CD83, TMUB2, HEATR6, RTL6, S100A10, PRR7, ZNF266, ZNF250, TINF2, FHL2, TIMP1, SLC9D1, CASC3, ACOX3, CRYBA4, RBM4B, DENND5A, CCS, MIGA2, SYTL4, PCBD1, MAP3K20, ZSCAN26, AKR1C1,
ERP29, KLF6, PIK3C3, GSDME, TMEM134, VPS33B, GPN2, SLC41A3, AP2B1, PCMTD1, TMEM116, NINJ1, H4C5, TET1, SUN1, AVL9, RAB24, CERCAM, JMJD7-PLA2G4B, NLGN2, MAN2B1, ST3GAL5, ZNF562, ARHGEF7, RAC2,
ACER3, TXNIP, POMT1, LTN1, KDELR3, EIF4EBP3, NIPA1, CTSL, BSDC1, TUBB2B, RTKN, RHBDF1, CDKN1A, CSRP1, HPS4, SLC2A14, RABAC1, IER3, DMTN, PPM1M, OGA, ESYT2, SMN1, H2AC20, B9D1,
IFT46, RPL17, PGAM4, ARRDC3, SESN1, KDM2B, MBD6, ERGIC3, GPI, TNFAIP3, PIAS2, CFH, PEX11G, ACRBP, IRAG2, LBH, AGBL5, AKR1C2, DUSP10, FBXL15, PPBP, NCOA1, COX15, GPR162, TFPI,
MAPK3, RABGAP1, NFE2L1, CARHSP1, STXBP1, VMA22, PSD4, KRCC1, ALDH6A1, SFR1, LGALS8, FKBP8, GRAMD1A, CBX7, GLMP, SAPCD1, OSGIN1, TULP4, CST3, FAM174A, TNIK, DHRS4L1, RABL2B, SLC36A1, KHNYN,
ALAS2, FSTL3, H4C14, ULK1, CIPC, ABCG1, RNASE1, SULT1A1, MAGED2, SULT1A4, PAN2, PICK1, ERCC5, HELZ2, CHKB, SHLD1, REEP6, SLC25A26, IGFL2, RPL28, PEX6, WDR54, TMEM8B, ISCA1, TCTN1,
ANKMY1, NPEPL1, PLCXD1, H2AC18, FCGR2C, VAMP1, TPRG1L, ABHD14A, ARID3B, SUMF1, AKR1C4, RTL8A, LUC7L3, PHF21A, RTL8C, ZNF451, RALGDS, TMOD1, CRYZL1, OSGEPL1, PKM, RAB27A, TMLHE, BBX, DHRS4L2,
SLC11A1, STXBP5, MANBAL, GYPA, RNF217, PPP1R3E, CCDC24, PLEKHA4, SDHAF4, MSH5, METTL22, NSMF, WDR27, UBFD1, FBXL13, YJU2B, SNAPC2, INTS13, PARVB, MICALL2, HIF1A, DNAL4, H2AC4, CDK19, PYGL,
FOXO4, MVB12A, NFIL3, PIH1D1, LIN7B, MAP3K1, MT1X, LTBP4, UNK, UROS, SMN2, CEBPD, ZNF436, H4C2, TCIRG1, KDSR, MAPK8IP3, IGFL4, ALG13, PHC2, SLC15A4, ZEB2, KPTN, AKR7L, TAX1BP1,
ABHD14B, CXXC5, LAMP2, TMEM191B, TNFAIP8, PHACTR1, ANKRD16, PTGS1, PLOD1, FAM13A, TMEM91, VGLL4, MOB3A, TSPAN31, POLD4, UBXN11, TUBB1, ZNF426, ITGA5, H4C4, RTL8B, TMEM219, ADAP1, MS4A3, TOR2A,
CTSV, SLC27A3, BAIAP2, H2AC25, RSRP1, B9D2, DHRS2, ZNF880, H4C3, SLC6A8, UAP1L1, BRK1, RNF5, H2BC5, CYB5A, PEAR1, TSPAN32, MAP3K2, SSBP4, GSTM2, CSAD, ZDHHC24, H4C15, NFIX, PPP1R15A,
CHCHD6, TCEAL8, ARHGEF6, METTL26, BHLHE40, DHX32, SPG11, RRBP1, YPEL5, ZNF692, SH3GL3, ACOT8, NADSYN1, EPHB6, H4C6, CDKN1B, SPSB3, B4GALT7, UCN, SLC25A42, MARF1, RWDD2A, PNCK, KIAA0753, ANKRA2,
IGBP1C, GSTM5, KIF13B, BBS1, ARID3A, PLA2G4B, FAM178B, RAB13, RAB3IP, ATP2C1, PRKCSH, LIX1L, GYPE, LRIF1, ZNF561, EGFL7, DYNC2LI1, CPNE3, GSTM1, CPQ, RAB5B, TTLL3, PGAM1, PLAGL1, PKLR,
ABHD8, PHF11, AKR1C3, NHLRC4, SEMA4B, VWA5A, BCAT1, DLK1, DUSP28, PLOD2, MAP1A, CCDC102A, EHD2, PLSCR3, GRN, EEF1AKMT3, KLHL24, LRRC56, FAM117B, IGFL3, PNMA3, PIEZO1, EGLN1, YIPF3, IFT43
